Gene set: PMC3180046__F2
Species: Homo sapiens
Database: Harmonizome dataset PFOCR Pathway Figure Associations 2023
Description: NFKB signaling pathways (Pathway Figure Optical Character Recognition, )
Study: PMC3180046
Link: https://pfocr.wikipathways.org/figures/PMC3180046__F2.html
Set type: pathway

Genes (15):
TRAF2, IRAK4, LTBR, IRAK1, TRAF6, TAB2, CYLD, TAB1, RELB, BCR, CD40, TRAF3, RELA, PDLIM2, BCL10
